# abnormally decreased number of spinal neuron

Organism: Xenopus laevis
Source: Xenbase phenotype annotations

The presence of a reduced number of spinal neuron.

Genes whose perturbation gives this phenotype (2):
- cav1.S (caveolin 1 S homeolog): morpholino injection PMID:33020520
- cav1.L (caveolin 1 L homeolog): morpholino injection PMID:33020520

Identifier: XPO:0131320
Synonyms: Reduced number of spinal neuron
